# MSppaaaa

Organism: Caenorhabditis elegans
Source: WormBase anatomy annotations

embryonic cell

Genes expressed here (5):
- pal-1 (Homeobox protein pal-1): WBPaper00040986
- egl-18 (Putative transcription factor egl-18): WBPaper00004833
- elt-6 (Transcription factor elt-6): WBPaper00004833
- R144.3 (C2H2-type domain-containing protein): WBPaper00040986
- cdc-5L (Cell division cycle 5-like protein): WBPaper00040986

Identifier: WBbt:0006124
Parent terms: is a embryonic cell
